Organism: Homo sapiens
Source: Alliance of Genome Resources disease annotations
Evidence codes: IAGP association of genotype and phenotype

Associated genes (1):
- ALG8 (ALG8 alpha-1,3-glucosyltransferase): implicated, IAGP

Disease: polycystic liver disease 3
A liver disease characterized by the development of multiple liver cysts that usually becomes apparent in adulthood that has material basis in heterozygous mutation in the ALG8 gene on chromosome 11q14.
Identifier: DOID:0060976
Synonyms: PCLD3; polycystic liver disease 3 with or without kidney cysts
Parent terms: is a polycystic liver disease
